PD083028
Homo sapiens, Probes & Drugs

Targets (10):
- CSF1R (colony stimulating factor 1 receptor): biochemical pActivity 7.6
- DYRK3 (dual specificity tyrosine phosphorylation regulated kinase 3): biochemical pActivity 7.5
- FRK (fyn related Src family tyrosine kinase): biochemical pActivity 8.4
- KIT (KIT proto-oncogene, receptor tyrosine kinase): biochemical pActivity 6.2
- LCK (LCK proto-oncogene, Src family tyrosine kinase): biochemical pActivity 6.6
- LYN (LYN proto-oncogene, Src family tyrosine kinase): biochemical pActivity 8.2
- MAP3K20 (mitogen-activated protein kinase kinase kinase 20): biochemical pActivity 5.3
- MAPK14 (mitogen-activated protein kinase 14): biochemical pActivity 9.0
- PRKCD (protein kinase C delta): biochemical pActivity 4.4
- SRPK1 (SRSF protein kinase 1): biochemical pActivity 5.1
